Organism: Streptococcus pyogenes
Source: iModulonDB, dataset modulome
Method: independent component analysis of an RNA expression compendium
Expression variance explained: 1.10%

Member genes:
- ssb_2 (SP5448_00685): single-stranded DNA-binding protein [Replication, recombination and repair]
- SP5448_02280: hypothetical protein [Function unknown]
- SP5448_02475: hypothetical protein [Function unknown]
- glpK (SP5448_02645): glycerol kinase [Nucleotide transport and metabolism]
- glpD (SP5448_02650): alpha-glycerophosphate oxidase [Energy production and conversion]
- glpF (SP5448_02655): glycerol transporter [Intracellular trafficking, secretion, and vesicular transport]
- SP5448_03665: hypothetical protein [Function unknown]
- SP5448_03720: hypothetical protein [Function unknown]
- SP5448_03735: holin [Function unknown]
- SP5448_07375: dihydroxyacetone kinase [Function unknown]
- SP5448_08470: PTS maltose transporter subunit IIBC [Carbohydrate transport and metabolism]

iModulon: Unc_1 iModulon
Category: Uncharacterized
